Organism: Mus musculus
Source: Enrichr library miRTarBase 2017
Set type: experimentally supported targets of a microRNA
Resource: http://mirtarbase.mbc.nctu.edu.tw/

Genes (10):
Btaf1, Cd8b1, Ehhadh, Lrtm1, Slc31a2, Slc8a1, Trip12, Trpc7, Xk, Zscan29

Gene list: mmu-miR-669p-5p
